Organism: Bos taurus
Source: Gene Ontology annotations
Aspect: molecular function
Evidence codes: IEA electronic annotation

Genes annotated directly (3):
- ME1: enables, IEA
- ME2: enables, IEA
- ME3: enables, IEA

GO term: malic enzyme activity
Catalysis of the oxidative decarboxylation of malate with the concomitant production of pyruvate.
Identifier: GO:0004470
Parent terms: is a malate dehydrogenase activity
Child terms with annotated genes: malate dehydrogenase (decarboxylating) (NAD+) activity (1); malate dehydrogenase (decarboxylating) (NADP+) activity (2)
